# methaqualone

Organism: Homo sapiens
Source: DrugCentral

Targets (10):
- GABRA1 (gamma-aminobutyric acid type A receptor subunit alpha1): positive allosteric modulator; pEC50 4.41; ion channel
- GABRA2 (gamma-aminobutyric acid type A receptor subunit alpha2): positive allosteric modulator; pEC50 4.61; ion channel
- GABRA3 (gamma-aminobutyric acid type A receptor subunit alpha3): positive allosteric modulator; pEC50 4.31; ion channel
- GABRA4 (gamma-aminobutyric acid type A receptor subunit alpha4): positive allosteric modulator; pEC50 4.17; ion channel
- GABRA5 (gamma-aminobutyric acid type A receptor subunit alpha5): positive allosteric modulator; pEC50 4.56; ion channel
- GABRA6 (gamma-aminobutyric acid type A receptor subunit alpha6): positive allosteric modulator; pEC50 4.13; ion channel
- GABRB2 (gamma-aminobutyric acid type A receptor subunit beta2): positive allosteric modulator; pEC50 4.41; ion channel
- GABRB3 (gamma-aminobutyric acid type A receptor subunit beta3): positive allosteric modulator; pEC50 4.52; ion channel
- GABRD (gamma-aminobutyric acid type A receptor subunit delta): positive allosteric modulator; pEC50 4.17; ion channel
- GABRG2 (gamma-aminobutyric acid type A receptor subunit gamma2): positive allosteric modulator; pEC50 4.41; ion channel
